Organism: Sus scrofa
Source: Gene Ontology annotations
Aspect: cellular component
Evidence codes: IEA electronic annotation

Genes annotated directly (2):
- ALDH1A1 (aldehyde dehydrogenase 1 family member A1): is active in, IEA
- ALDH3A1 (aldehyde dehydrogenase 3 family member A1): is active in, IEA

GO term: mucus layer
An extracellular region part that consists of a protective layer of mucus secreted by epithelial cells lining tubular organs of the body such as the colon or secreted into fluids such as saliva. Mucus is a viscous slimy secretion consisting of mucins (i.e. highly glycosylated mucin proteins) and various inorganic salts dissolved in water, with suspended epithelial cells and leukocytes.
Identifier: GO:0070701
Synonyms: mucous; mucous layer; mucus
Parent terms: is a cellular anatomical structure; part of extracellular region
